regulation of retrograde vesicle-mediated transport, Golgi to ER
Homo sapiens, Gene Ontology annotations

Any process that modulates the frequency, rate or extent of retrograde vesicle-mediated transport, Golgi to ER.

Identifier: GO:2000156
Synonyms: regulation of cis-Golgi to rough endoplasmic reticulum transport; regulation of cis-Golgi to rough endoplasmic reticulum vesicle-mediated transport; regulation of cis-Golgi to rough ER transport; regulation of cis-Golgi to rough ER vesicle-mediated transport; regulation of retrograde (Golgi to ER) transport; regulation of retrograde transport, Golgi to endoplasmic reticulum
Parent terms: is a regulation of vesicle-mediated transport
Regulates: regulates retrograde vesicle-mediated transport, Golgi to endoplasmic reticulum
Aspect: biological process
Evidence codes: IBA biological aspect of ancestor; IMP mutant phenotype

Genes annotated directly (2):
- RAB33B (RAB33B, member RAS oncogene family): involved in, IMP PMID:20163571
- BET1L (Bet1 golgi vesicular membrane trafficking protein like): involved in, IMP PMID:17389686; IBA
